Increased Aggression (MP:0005655)
Mus musculus, Enrichr library KOMP2 Mouse Phenotypes 2022

Set type: genes associated with a phenotype
Resource: https://www.mousephenotype.org/

Genes (21):
Sesn1, Tspyl4, Rap1gap2, Vapb, Bpifc, Arhgef11, Zswim6, Ints3, Tmie, Ino80, Dcaf12, Ptchd1, Clu, Frmd6, Lcorl, Insig1, Slc36a2, Sox14, Brms1l, Secisbp2l, Rtl3
